# congenital myopathy 22A

Organism: Rattus norvegicus
Source: Rat Genome Database disease ontology annotations
Evidence codes: ISO sequence orthology

A congenital myopathy that is characterized by onset of muscle weakness in utero or soon after birth and that has material basis in homozygous or compound heterozygous mutation in the SCN4A gene on chromosome 17q23. Biallelic mutation in the SCN4A gene also causes severe fetal congenital myopathy 22B.

Genes annotated directly (1):
- Scn4a (sodium voltage-gated channel alpha subunit 4): ISO from OMIM; ISO from ClinVar PMID:10944223

Identifier: DOID:0081354
Synonyms: classic congenital myopathy 22A; CMYO22A; CMYP22A
Parent terms: is a autosomal recessive disease; is a congenital myopathy
